Organism: Xenopus tropicalis
Source: Gene Ontology annotations
Aspect: cellular component
Evidence codes: IBA biological aspect of ancestor; IEA electronic annotation

Genes annotated directly: part of, IEA; IBA (4):
gabrb3, gabrb2, gabrb1, LOC100496398

Genes annotated directly: part of, IBA (15):
gabra3, gabrr3, LOC101735178, gabra1, LOC100490720, gabrp, LOC100486148, gabrg3, gabrg2, gabrd, gabra6, gabra2, gabra5, LOC116410948, gabrr1

GO term: GABA-A receptor complex
A protein complex which is capable of GABA-A receptor activity. In human, it is usually composed of either two alpha, two beta and one gamma chain of the GABA-A receptor subunits or 5 chains of the GABA-A receptor subunits rho1-3 (formally known as GABA-C receptor).
Identifier: GO:1902711
Parent terms: is a GABA receptor complex
